Organism: Drosophila melanogaster
Source: FlyEnrichr library GO Biological Process GeneRIF Predicted zscore
Set type: genes predicted for the term from their co-expression with genes already linked to it

Genes (25):
- asun (asunder)
- atms (antimeros)
- ball (ballchen)
- BoYb (Brother of Yb)
- Bub3 (Bub3)
- BubR1 (Bub1-related kinase)
- CSN6 (COP9 signalosome subunit 6)
- FLASH (FLICE-associated huge protein)
- fu (fused)
- Gcn5 (Gcn5 acetyltransferase)
- Gen (XPG-like endonuclease)
- hay (haywire)
- HDAC1 (Histone deacetylase 1)
- HDAC3 (Histone deacetylase 3)
- Incenp (Inner centromere protein)
- IntS14 (Integrator 14)
- mof (males absent on the first)
- mtTFB2 (mitochondrial transcription factor B2)
- pea (peanuts)
- Prp19 (Pre-RNA processing factor 19)
- Sce (Sex combs extra)
- Slbp (Stem-loop binding protein)
- Su(var)3-9 (Suppressor of variegation 3-9)
- thoc5 (thoc5)
- YL-1 (YL-1)

Set: cytoskeletal anchoring at nuclear membrane (GO:0090286)
